Disease: primary ciliary dyskinesia 47 and lissencephaly
Species: Xenopus laevis
Database: Alliance of Genome Resources disease annotations
Description: A primary ciliary dyskinesia characterized by onset of recurrent respiratory infections and respiratory dysfunction caused by defective mucociliary clearance in early childhood and neurologic features, such as impaired intellectual development and central hypotonia, associated with structural brain abnormalities, most notably lissencephaly and thin or absent corpus callosum, that has material basis in homozygous mutation in the TP73 gene on chromosome 1p36. Situs abnormalities have not been reported.
Identifier: DOID:0070760
Synonyms: CILD47; Primary Ciliary Dyskinesia 47; primary ciliary dyskinesia-47 and lissencephaly
Parent terms: is a lissencephaly; is a autosomal recessive disease; is a primary ciliary dyskinesia
Evidence codes: IEA electronic annotation

Associated genes (2):
- tp73.L (tumor protein p73 L homeolog): implicated via orthology, IEA based on TP73 (Hsa)
- tp73.S (tumor protein p73 S homeolog): implicated via orthology, IEA based on TP73 (Hsa)
